# Multiple pancreatic beta-cell adenomas

Organism: Homo sapiens
Source: Human Phenotype Ontology gene annotations

The presence of multiple pancreatic islet cell adenomas.

Genes with this phenotype in their diseases (2):
- KCNJ11 (potassium inwardly rectifying channel subfamily J member 11): Autosomal recessive hyperinsulinism due to Kir6.2 deficiency (ORPHA:79644, occasional)
- MAFA (MAF bZIP transcription factor A): Islet Cell Adenomatosis (OMIM:147630)

Identifier: HP:0008194
Parent terms: is a Pancreatic islet cell adenoma
